Organism: Saccharomyces cerevisiae
Source: TFLink, small-scale evidence

Targets (3):
- FLO11 (Flo11p): northern blot [Yeastract]; PMID 18202364, 24170807
- PDR16 (phosphatidylinositol transporter): northern blot [Yeastract]; PMID 24170807, 11882665
- PDR5 (ATP-binding cassette multidrug transporter PDR5): reverse transcription pcr,tag visualisation by enzyme assay [Yeastract]; PMID 25487302, 24170807, 11882665

Transcription factor: RDR1 (Rdr1p)
